GO term: positive regulation of timing of anagen
Species: Homo sapiens
Database: Gene Ontology annotations
Description: Any process that activates or increases the frequency, rate or extent of timing of anagen, the growth phase of the hair cycle.
Identifier: GO:0051885
Parent terms: is a positive regulation of hair follicle maturation; is a regulation of timing of anagen
Regulates: positively regulates anagen
Aspect: biological process
Evidence codes: IEA electronic annotation

Genes annotated directly (1):
- WNT5A (Wnt family member 5A): involved in, IEA
